MGP-related spondyloepiphyseal dysplasia
Homo sapiens, Orphanet rare diseases and associated genes

Identifier: ORPHA:664377
Parent terms: is a Spondyloepiphyseal dysplasia and spondyloepimetaphyseal dysplasia; is a Malformation syndrome with short stature; is a Genetic malformation syndrome with short stature

Associated genes (1):
- MGP (matrix Gla protein): disease-causing germline mutation(s), PMID:37923733
